Organism: Homo sapiens
Source: Probes & Drugs

Targets (6):
- CA14 (carbonic anhydrase 14): biochemical pActivity 6.6
- CA2 (carbonic anhydrase 2): biochemical pActivity 8.92
- CA9 (carbonic anhydrase 9): biochemical pActivity 7.43
- CA1 (carbonic anhydrase 1): biochemical pActivity 6.09
- CA12 (carbonic anhydrase 12): biochemical pActivity 8.21
- CA7 (carbonic anhydrase 7): biochemical pActivity 8.77

Compound: PD179652
